brachydactyly type A4
Homo sapiens, Alliance of Genome Resources disease annotations

A brachydactyly characterized by autosomal dominant inheritance of hypoplastic middle phalanges, brachymesophalangy affecting mainly the 2nd and 5th digits and congenital talipes calcaneovalgus.

Identifier: DOID:0110967
Synonyms: BDA4; brachymesophalangy 2 and 5; brachymesophalangy II and V; temtamy type brachydactyly
Parent terms: is a brachydactyly
Evidence codes: IAGP association of genotype and phenotype

Associated genes (1):
- HOXD13 (homeobox D13): implicated, IAGP PMID:17236141
